Organism: Homo sapiens
Source: Enrichr library Rummagene signatures
Set type: gene sets mined from supplementary tables of open-access papers
Resource: https://rummagene.com/

Labelled up (321):
MCM7, ZWILCH, MAD2L1, H1-1, DPY19L3, MCM10, RAD51, SLC16A12, RRAGB, H2AX, GCNT4, CDC20, STON2, ALMS1, ELOVL3, DNA2, ASF1B, SGO2, SLC25A13, GSR, CNKSR2, ESPL1, ARMCX2, PIMREG, HROB,
SLC8A1, FOXO4, VSTM4, FNDC4, PHEX, MTBP, TRIM37, PDE4D, CEP41, MYH10, RPA2, COL26A1, SPAG5, CDC25C, KIF11, MCM8, CNIH2, POLA2, TFAP4, KIF15, DTX4, GNAI1, IQGAP3, ANLN, SUV39H1,
CENPI, CRLF3, SEMA6B, FIGNL1, KIF2C, INTS7, SPC25, MACIR, BUB1, STX11, MNS1, BRIP1, CDCA7, CCNE1, PFAS, CDCA5, CHEK1, NET1, PACRG, NCAPD3, GJC1, SYCE2, DCTPP1, PPAT, DMRT2,
U2AF1, NUF2, SERTAD4, LRRC17, CEP57L1, SPTSSA, CHD7, CENPM, PRR11, MYBL2, FAT4, CKAP2L, AURKA, POLD2, SKP2, TACC3, ZMYM3, CHTF18, TIMELESS, IFRD2, DCAF4L2, FZD4, GCHFR, KIF20B, ATP2B1,
POLE2, MEAF6, ARHGAP19, DCK, CHIC1, PRTG, TMEM54, CDCA2, AURKB, DCPS, TMEM171, KCNK5, TMPO, TRO, SMS, HMGB2, BLNK, MCM6, EPOR, AHR, ELOVL6, TCERG1L, L3MBTL2, FBXO5, NUP160,
NMRAL1, MBD4, IL33R, MBOAT1, CLCN5, IL13RA1, MTHFD1, FOXM1, PRKCH, NCAPH, CASP7, PARPBP, ERCC6L, DTL, DDX12P, REEP2, RPS6KA6, EML4, CAP2, PLK1, TBL1XR1, IDH2, KIF22, CAD, POLA1,
ECT2, PTPRD, CDC6, HJURP, H1-10, CCDC15, SPARCL1, WRAP53, OSBPL6, PHC1, SGO1, PLK4, CCNB1, NUSAP1, MSH6, CCNB2, FANCA, ACTL6A, CPT1A, PBK, TOP2A, SLC43A3, SYT7, AGTR2, HIRIP3,
NSL1, CNOT9, H2AZ2, ESCO2, LIX1, GXYLT2, TYMS, CYFIP2, TROAP, SEMA3E, PRPS1, CENPA, TTK, CPA5, MERTK, CDCA8, FEN1, SUV39H2, MIS18BP1, IL18RAP, DDX11, LRRN3, ZNF704, DLGAP5, RAD54B,
DDX11L8, IGSF3, POPDC1, KNTC1, CDK1, NPNT, STMN1, DCAF4L1, H2AZ1, WDR31, CCNE2, ENTREP2, NUP43, POLD1, CEP72, PAXIP1, CCNA2, LRP12, SPATS2L, NEIL3, LMNB1, MCM4, VAT1L, PSIP1, FBXO10,
MCM3, DUT, CENPN, MC4R, POLE, POC1B, MYF5, H2AC4, SGF29, NCAPD2, RBL1, RACGAP1, TJP2, SMCHD1, CENPF, SIX2, DBF4, WASF1, NEK2, MCM5, KIF18A, UNC119, LBR, SLC37A2, CENPE,
PCNA, PROX1, KNSTRN, LGR5, DNMT1, SYTL2, NCAPG, PEG3, CDC45, RFWD3, EXO1, BEND6, GRIK1, MAGI1, CCNF, RAD18, BIRC5, FANCD2, FBL, NETO2, PARM1, CNKSR3, BUB1B, HMGN2, DOCK10,
NTN1, FMO1, SMC2, MED30, CPA4, ASPM, MTHFD1L, H2AC8, GCNT1, PPIL1, PASK, SOX12, CIP2A, AHCY, JAM3, FITM1, H1-5, CHAF1B, BLM, RFC5, NCEH1, TK1, DEK, CCDC138, JPT2,
DSN1, MCM2, SYT17, SKA2, PRIM1, MELK, TPX2, DCAF4, PPP2R1B, KIF23, PLCB4, PDSS1, CTSC, CEP55, FOXO1, KIF18B, CKS2, GRB10, EME1, IRS1, KIF20A

Gene set: PMC8791933-41598 2022 4817 MOESM4 ESM.xlsx-PAX7 up-Unnamed 1
Study: PMC8791933
